Organism: Homo sapiens
Source: Enrichr library Rare Diseases GeneRIF ARCHS4 Predictions
Set type: genes associated with a disease
Resource: https://www.ncbi.nlm.nih.gov/gene/about-generif

Genes (200):
ACAP1, ADCY7, AKNA, APBB1IP, ARAP1, ARHGAP25, ARHGAP30, ARHGAP4, ARHGAP45, ARHGAP9, ARHGDIB, ARHGEF1, ARHGEF2, ARHGEF6, ARRB2, ATP11B, ATP2A3, ATXN7, BTK, C11orf21, CARD11, CARMIL2, CCDC88B, CCDC88C, CCND3,
CD28, CD37, CD3D, CD3E, CD53, CDC42SE1, CDC42SE2, CDK6, CERKL, CNOT1, CORO1A, CSK, CSNK1G2, CTB-133G6.1, CYTH1, DCAF15, DEF6, DENND1C, DENND4B, DIAPH1, DNM2, DOCK11, DOCK2, DOCK8, DOK3,
ELF1, ELF4, EMB, EML3, ESYT2, ETS1, EVI2B, FAM117A, FAM78A, FBRS, FERMT3, FLI1, FMNL1, FNBP1, FYB1, GFI1, GMFG, GMIP, GOLGA8N, GPR174, GPSM3, GRAP2, GRK2, GRK6, HCLS1,
HDAC7, HLA-E, HSH2D, ICAM3, IKZF1, IL16, IL17RA, IL2RG, INPP5D, IQGAP2, ITGA4, ITGAL, ITK, JAK3, KCNAB2, KDM2A, KLF13, LAPTM5, LCP1, LCP2, LDB1, LEF1, LENG8, LGALS9, LIMD2,
LPXN, LRCH4, LRRFIP1, LSP1, LYL1, MACROH2A1, MAP4K1, MBNL1, MSN, MYCBP2, MYO1G, MYO9B, NBEAL2, NCKAP1L, NLRC3, NLRC5, NOP53, NRROS, NUP210, OGT, P2RX1, P2RY8, PACS1, PARVG, PIK3CD,
PIK3CG, PLCB2, PPP6R1, PRKCB, PRKCH, PRKCQ, PRMT2IP, PSD4, PTBP3, PTK2B, PTPN18, PTPN22, PTPN6, PTPN7, PTPRC, RAC2, RASA3, RASAL3, RASGRP2, RASSF5, RBL2, RCSD1, RGS14, RHOG, RIN3,
RNF166, RP11-488L18.4, RPS6KA1, RREB1, RUNX1, RUNX3, S1PR4, SASH3, SELPLG, SEPTIN6, SF1, SH2D1A, SH3BP1, SIPA1, SLC12A6, SMAP2, SMG1, SP1, SPN, STAT5A, STAT5B, STAT6, STING1, STK17B, STK4,
STXBP2, SUN2, SYK, TBC1D10C, TCF7, TEP1, THEMIS, TLN1, TMC6, TMC8, TPT1, TRAC, TRAF3IP3, TRAPPC10, TRBC2, TTC7A, TYK2, UBA7, UBASH3A, UBR4, UNC13D, USP24, WAS, WIPF1, ZAP70

Gene set: Evans syndrome
